Disease: cerebellar atrophy, developmental delay, and seizures
Species: Danio rerio
Database: Alliance of Genome Resources disease annotations
Description: An autosomal recessive intellectual developmental disorder characterized by cerebellar atrophy, seizures, and severe developmental delay, including the inability to walk and speech limited to a few words only, that has material basis in homozygous mutation in the KCNMA1 gene on chromosome 10q22.
Identifier: DOID:0070740
Synonyms: CADEDS
Parent terms: is a autosomal recessive intellectual developmental disorder; is a epilepsy; is a Developmental Disabilities; is a primary cerebellar degeneration
Evidence codes: IEA electronic annotation

Associated genes (2):
- kcnma1b (potassium calcium-activated channel subfamily M alpha 1b): implicated via orthology, IEA based on KCNMA1 (Hsa)
- kcnma1a (potassium calcium-activated channel subfamily M alpha 1a): implicated via orthology, IEA based on KCNMA1 (Hsa)
